GO term: diadenosine pentaphosphate catabolic process
Species: Candida dubliniensis CD36
Database: Gene Ontology annotations
Description: The chemical reactions and pathways resulting in the breakdown of diadenosine pentaphosphate.
Identifier: GO:1901907
Synonyms: diadenosine pentaphosphate catabolism; diadenosyl pentaphosphate breakdown; diadenosyl pentaphosphate catabolic process; diadenosyl pentaphosphate catabolism; diadenosyl pentaphosphate degradation
Parent terms: is a diadenosine polyphosphate catabolic process
Aspect: biological process
Evidence codes: IEA electronic annotation

Genes annotated directly (1):
- CD36_52040 (polyphosphatase): acts upstream of or within, IEA
